Organism: Homo sapiens
Source: Enrichr library Rummagene transcription factors
Set type: gene sets mined from supplementary tables of open-access papers
Resource: https://rummagene.com/

Genes (50):
GP1BA, CNOT2, SCAF1, MSL3, MAP3K13, FOXH1, NUMA1, OR52E8, NFX1, SIL1, PPP2R2A, METTL21A, SEC14L5, SULT1C3, ZNRD2, SULT1C4, TFAP2A, MPHOSPH8, NR5A2, RPS9, NAP1L5, ISCA2, EMP2, MTURN, OR1S1,
ANKRD13A, OR52M1, MTMR7, SPRN, IARS1, GTSF1L, AKAP14, RALGPS2, NHERF1, LST1, MAGEB18, FGD2, OR52E6, SPACA4, GPX7, OR7A2P, SLC16A11, WDR13, RNF225, OR1S2, IGFBP1, FOXRED1, DTX3L, PDIA3, VPS35

Gene set: PMC10245467-mmc3.pdf-140-RBSN RBSN
Study: PMC10245467
